GO term: ATP-dependent protein disaggregase activity
Species: Schizosaccharomyces pombe
Database: Gene Ontology annotations
Description: An ATP-dependent molecular chaperone activity that mediates the solubilization of ordered protein aggregates.
Identifier: GO:0140545
Parent terms: is a ATP-dependent activity; is a protein-containing complex destabilizing activity
Aspect: molecular function
Evidence codes: EXP inferred from experiment; ISO sequence orthology; TAS traceable author statement

Genes annotated directly (3):
- hsp78 (protein Hsp78): enables, ISO (has input ssc1)
- hsp104 (heat shock protein Hsp104): enables, EXP PMID:24035542; EXP (has input dcr1; part of protein refolding) PMID:25543137
- cdc48 (AAA family ATPase CDC48): enables, TAS PMID:29153394
